GO term: glucan 1,4-alpha-glucosidase activity
Species: Candida tropicalis MYA-3404
Database: Gene Ontology annotations
Description: Catalysis of the hydrolysis of terminal (1->4)-linked alpha-D-glucose residues successively from non-reducing ends of the chains with release of beta-D-glucose.
Identifier: GO:0004339
Synonyms: glucoamylase activity
Parent terms: is a alpha-glucosidase activity
Aspect: molecular function
Evidence codes: IEA electronic annotation

Genes annotated directly (1):
- SGA1 (glucan 1,4-alpha-glucosidase): enables, IEA
